# embryonic digit morphogenesis (GO:0042733)

Organism: Rattus norvegicus
Source: miEAA, GO Annotations indirect mature

microRNAs (6):
- rno-miR-29a-3p
- rno-miR-203a-3p
- rno-miR-34a-5p
- rno-miR-200a-3p
- rno-miR-146a-5p
- rno-miR-1-3p
